Organism: Homo sapiens
Source: Probes & Drugs

Targets (17):
- CYP2D6 (cytochrome P450 family 2 subfamily D member 6 (gene/pseudogene)): biochemical pActivity 5.2
- MAPT (microtubule associated protein tau): biochemical pActivity 4.6
- TDP1 (tyrosyl-DNA phosphodiesterase 1): biochemical pActivity 7.25
- TRPV2 (transient receptor potential cation channel subfamily V member 2): inhibitor
- KMT2A (lysine methyltransferase 2A): biochemical pActivity 4.8
- CYP2C9 (cytochrome P450 family 2 subfamily C member 9): biochemical pActivity 4.8
- NOS2 (nitric oxide synthase 2): biochemical pActivity 4.57
- CHRM1 (cholinergic receptor muscarinic 1): biochemical pActivity 7.5
- CYP1A2 (cytochrome P450 family 1 subfamily A member 2): biochemical pActivity 6.6
- PMP22 (peripheral myelin protein 22): biochemical pActivity 4.02
- CYP2C19 (cytochrome P450 family 2 subfamily C member 19): biochemical pActivity 4.8
- LMNA (lamin A/C): biochemical pActivity 4.65
- LEF: biochemical pActivity 5.9
- NOS1 (nitric oxide synthase 1): biochemical pActivity 4.54
- CYP3A4 (cytochrome P450 family 3 subfamily A member 4): biochemical pActivity 6.2
- MEN1 (menin 1): biochemical pActivity 4.8
- AMPC: biochemical pActivity 4.95

Compound: TRIM
